Disease: spermatogenic failure 47
Species: Mus musculus
Database: Alliance of Genome Resources disease annotations
Description: A spermatogenic failure characterized by asthenoteratospermia,reduced sperm concentrations, and immotile spermatozoa with short or absent flagella as well as centriolar abnormalities that has material basis in homozygous or compound heterozygous mutation in the DZIP1 gene on chromosome 13q32.1.
Identifier: DOID:0112175
Synonyms: SPGF47
Parent terms: is a autosomal recessive disease; is a spermatogenic failure
Evidence codes: IEA electronic annotation; TAS traceable author statement

Associated genes (1):
- Dzip1 (DAZ interacting protein 1): implicated, TAS (Dzip1<em1Yxc>) PMID:32051257 | implicated via orthology, IEA based on DZIP1 (Hsa)
